transposition
Escherichia coli K-12, Gene Ontology annotations

Any process involved in mediating the movement of discrete segments of DNA between nonhomologous sites. For elements that are transcribed as the first step of transposition, the process starts with the transcription of the transposable element, its translation and maturation, and ending with integration into DNA. For elements that are cut out, the process starts with the excision of the donor DNA and integrated into another site.

Identifier: GO:0032196
Parent terms: is a cellular process
Child terms with annotated genes: DNA transposition (49)
Aspect: biological process
Evidence codes: IDA direct assay; IEA electronic annotation

Genes annotated directly (4):
- insI3 (IS30 transposase): involved in, IEA
- insI2: acts upstream of or within, IDA PMID:2154486 | involved in, IEA
- insF1 (IS3 element protein InsF): acts upstream of or within, IDA PMID:8107082
- insI1 (IS30 transposase): involved in, IEA

Further genes annotated to more specific terms (46):
- insH8 (IS5 transposase and trans-activator)
- insH4 (IS5 transposase and trans-activator)
- insB4 (IS1 protein InsB)
- insA7 (IS1 repressor protein InsA)
- insC2 (IS2 insertion element repressor InsA)
- insH21 (IS5 transposase and trans-activator)
- insE1 (IS3 element protein InsE)
- insL1 (IS186/IS421 family transposase)
- insA3 (IS1 protein InsA)
- insA4 (IS1 protein InsA)
- insB6 (IS1 protein InsB)
- rayT (REP-associated tyrosine transposase)
- insE2 (IS3 element protein InsE)
- insL3 (putative IS186/IS421 transposase)
- xerD (site-specific recombinase)
- insH1 (IS5 transposase and trans-activator)
- insG (IS4 putative transposase)
- insC3 (IS2 insertion element repressor InsA)
- insL2 (IS186/IS421 transposase)
- insA1 (IS1 family protein InsA)
- insH9 (IS5 transposase and trans-activator)
- insB1 (IS1 family protein InsB)
- insE3 (IS3 element protein InsE)
- insB5 (IS1 protein InsB)
- insA2 (IS1 protein InsA)
- ybfD (H repeat-associated putative transposase YbfD)
- insH10 (IS5 transposase and trans-activator)
- yhhI (putative transposase)
- insH5 (IS5 transposase and trans-activator)
- insH6 (IS5 transposase and trans-activator)
- ydcC (H repeat-associated putative transposase YdcC)
- xerC (site-specific tyrosine recombinase)
- insB3 (IS1 protein InsB)
- insA6 (IS1 protein InsA)
- insH3 (IS5 transposase and trans-activator)
- insB2 (IS1 protein InsB)
- insC4 (IS2 insertion element repressor InsA)
- insH2 (IS5 transposase and trans-activator)
- insH11 (IS5 transposase and trans-activator)
- insA5 (IS1 protein InsA)
- insE5 (IS3 element protein InsE)
- insC6 (IS2 insertion element repressor InsA)
- insH7 (IS5 transposase and trans-activator)
- insC1 (IS2 element protein InsA)
- insC5 (IS2 insertion element repressor InsA)
- insE4 (IS3 element protein InsE)
